GO term: transferase activity, transferring one-carbon groups
Species: Schizosaccharomyces pombe
Database: Gene Ontology annotations
Description: Catalysis of the transfer of a one-carbon group from one compound (donor) to another (acceptor).
Identifier: GO:0016741
Parent terms: is a transferase activity
Child terms with annotated genes: methyltransferase activity (98); hydroxymethyl-, formyl- and related transferase activity (7); carboxyl- or carbamoyltransferase activity (2)
Aspect: molecular function
Evidence codes: IEA electronic annotation

Genes annotated directly (1):
- hal3 (thymidylate synthase): enables, IEA

Further genes annotated to more specific terms (106):
- ade10 (bifunctional IMP cyclohydrolase/phosphoribosylaminoimidazolecarboxamideformyltransferase)
- ade5 (phosphoribosylglycinamide formyltransferase)
- arg3 (ornithine carbamoyltransferase Arg3)
- bmc1 (Bin3 family regulator)
- bmt2 (rRNA (adenine) methyltransferase Bmt2)
- bmt5 (rRNA (uridine-N3-)-methyltransferase Bmt5)
- bud23 (S-adenosylmethionine-dependent methyltransferase)
- cdh1 (SSU rRNA dimethylase)
- cho1 (phosphatidyl-N-dimethylethanolamine N-methyltransferase)
- cho2 (phosphatidylethanolamine N-methyltransferase Cho2)
- clr4 (histone lysine H3-K9 methyltransferase (Suv39) Clr4)
- cmt1 (catechol O-methyltransferase 1)
- cmt2 (catechol O-methyltransferase 2)
- coq3 (hexaprenyldihydroxybenzoate methyltransferase Coq3)
- coq5 (C-methytransferase)
- cox1101 (rsm22-cox11 tandem protein cox1101)
- cox1102 (rsm22-cox11 tandem protein cox1102)
- dph5 (diphthine synthase Dph5)
- ecm31 (3-methyl-2-oxobutanoatehydroxymethyltransferase)
- efm2 (methyltransferase Rrg1)
- efm3 (methyltransferase)
- efm4 (methyltransferase Efm4)
- efm6 (methyltransferase)
- egt1 (ergothioneine biosynthesis protein Egt1)
- erg6 (sterol 24-C-methyltransferase Erg6)
- fib1 (fibrillarin)
- fmt1 (methionyl-tRNA formyltransferase Fmt1)
- gcv1 (glycine decarboxylase T subunit gcv1)
- hen1 (S-adenosylmethionine-dependent methyltransferase)
- hpm1 (ribosome methytransferase Hpm1)
- ime4 (mRNA (2'-O-methyladenosine-N(6)-)-methyltransferase)
- mam4 (protein-S isoprenylcysteine O-methyltransferase Mam4)
- met1 (uroporphyrin methyltransferase)
- met26 (homocysteine methyltransferase Met26)
- mra1 (18S rRNA pseudouridine methyltransferase Mra1)
- mrm1 (ribose methyltransferase)
- mrm2 (2' O-ribose methyltransferase Mrm2)
- mrm202 (2' O-ribose methyltransferase Mrm2-like protein)
- mtf1 (RNA polymerase-specificity factor Mtf1)
- mtl16 (methyltransferase Mtl16)
- mtq1 (S-adenosylmethionine-dependent methyltransferase)
- mtq2 (eRF1 methyltransferase Mtq2)
- nnt1 (nicotinamide N-methyltransferase Nnt1)
- nop2 (RNA methyltransferase Nop2)
- oms1 (methyltransferase)
- pcm1 (mRNA 5'-cap (guanine-N7-)-methyltransferase Pcm1)
- pcm2 (protein-L-isoaspartate O-methyltransferase Pcm2)
- pmt1 (DNA methyltransferase)
- ppm1 (leucine carboxyl methyltransferase Ppm1)
- ppm2 (tRNA methyltransferase Ppm2)
- rcm1 (rRNA methyltransferase)
- rib2 (bifunctional CMP deaminase family methyltransferase/riboflavin-specific deaminase)
- rmt1 (protein arginine N-methyltransferase Rmt1)
- rmt2 (N-methyltransferase)
- rmt3 (ribosomal protein arginine N-methyltransferase Rmt3)
- rrp8 (rRNA methyltransferase Rrp8)
- set1 (histone H3-K4 methyltransferase Set1)
- set10 (ribosomal lysine methyltransferase Set10)
- set11 (ribosomal protein lysine methyltransferase Set11)
- set13 (ribosome L32 lysine methyltransferase Set13)
- set2 (histone lysine H3-K36 methyltransferase Set2)
- set5 (histone lysine methyltransferase Set5)
- set6 (histone lysine methyltransferase Set6)
- set7 (histone lysine methyltransferase Set7)
- set8 (lysine methyltransferase Set8)
- set9 (histone lysine H4-K20 methyltransferase Set9)
- shm1 (serine hydroxymethyltransferase)
- shm2 (serine hydroxymethyltransferase Shm2)
- skb1 (protein arginine N-methyltransferase Skb1)
- spb1 (rRNA methyltransferase Spb1)
- SPOM_SPAC17A5.05C (uncharacterized protein)
- SPOM_SPAC1B3.06C (UbiE family methyltransferase)
- SPOM_SPAC25A8.03C (uncharacterized protein)
- SPOM_SPAC25B8.09 (trans-aconitate 3-methyltransferase)
- SPOM_SPAC25B8.10 (trans-aconitate 3-methyltransferase)
- SPOM_SPAC57A7.07C (homocysteine methyltransferase)
- SPOM_SPAC750.03C (methyltransferase)
- SPOM_SPAC977.03 (methyltransferase)
- SPOM_SPACUNK4.09 (uncharacterized protein)
- SPOM_SPBC1348.04 (methyltransferase)
- SPOM_SPBC16C6.01C (lysine methyltransferase)
- SPOM_SPBC1778.07 (carnosine N-methyltransferase)
- SPOM_SPBC4.02C (rRNA methyltransferase)
- SPOM_SPBC8D2.16C (uncharacterized protein)
- SPOM_SPCC70.08C (methyltransferase)
- tae1 (AdoMet-dependent proline dimethyltransferase tae1)
- tgs1 (RNA methyltransferase Tgs1)
- trm1 (tRNA (guanine-N2)-dimethyltransferase Trm1)
- trm10 (tRNA m(1)G methyltransferase Trm10)
- trm11 (tRNA (guanine-N2-)-methyltransferase catalytic subunit Trm11)
- trm12 (tRNA 4-demethylwyosine alpha-amino-alpha-carboxypropyltransferase Trm12)
- trm13 (tRNA 2'-O-methyltransferase Trm13)
- trm140 (tRNA (cytosine) methyltransferase)
- trm141 (actin binding methyltransferase)
- trm2 (tRNA (uracil(54)-C(5))-methyltransferase)
- trm401 (tRNA (cytosine-5-)-methyltransferase)
- trm402 (tRNA (cytosine-5-)-methyltransferase)
- trm44 (tRNA (uracil-O(2)-)-methyltransferase)
- trm5 (tRNA (guanine) methyltransferase Trm5)
- trm6 (translation initiation factor eIF-3 gamma subunit Gcd10)
- trm61 (tRNA (m1A) methyltransferase complex catalytic subunit Trm61)
- trm7 (tRNA 2'-O-ribose methyltransferase)
- trm8 (tRNA (guanine-N7-)-methyltransferase catalytic subunit Trm8)
- trm9 (tRNA (uridine) methyltransferase trm9)
- tyw3 (wybutosine biosynthesis protein Tyw3)
- ura1 (bifunctional carbamoyl-phosphate synthase/aspartate carbamoyltransferase Ura1)
